Organism: Homo sapiens
Source: Probes & Drugs

Targets (15):
- ACAD8 (acyl-CoA dehydrogenase family member 8): inhibitor; biochemical pActivity 5.68
- COQ8A (coenzyme Q8A): inhibitor; biochemical pActivity 7.31
- COX5A (cytochrome c oxidase subunit 5A): inhibitor; biochemical pActivity 6.02
- DDR1 (discoidin domain receptor tyrosine kinase 1): inhibitor; biochemical pActivity 6.22
- DDR2 (discoidin domain receptor tyrosine kinase 2): inhibitor; biochemical pActivity 5.94
- EPHA7 (EPH receptor A7): inhibitor; biochemical pActivity 5.74
- GRK6 (G protein-coupled receptor kinase 6): inhibitor; biochemical pActivity 5.66
- ILK (integrin linked kinase): inhibitor; biochemical pActivity 5.73
- JAK2 (Janus kinase 2): inhibitor; biochemical pActivity 6.13
- MAPK11 (mitogen-activated protein kinase 11): biochemical pActivity 6.78; cellular pActivity 5.21
- MAPK12 (mitogen-activated protein kinase 12): biochemical pActivity 6.78; cellular pActivity 5.21
- MAPK13 (mitogen-activated protein kinase 13): biochemical pActivity 6.78; cellular pActivity 5.21
- MAPK14 (mitogen-activated protein kinase 14): inhibitor; biochemical pActivity 6.52; cellular pActivity 5.45
- MAPK9 (mitogen-activated protein kinase 9): biochemical pActivity 5.32
- PIK3CD (phosphatidylinositol-4,5-bisphosphate 3-kinase catalytic subunit delta): inhibitor; biochemical pActivity 8.02

Compound: BIRB0876BS
